Organism: Schizosaccharomyces pombe
Source: PomBase single-locus phenotype annotations

Genes whose perturbation gives this phenotype (3):
- cid1 (terminal uridylyltransferase Cid1): cid1-K144A (amino_acid_mutation, Not assayed or wild type, Enzyme assay data) PMID:24322298; cid1-F332A (amino_acid_mutation, Not assayed or wild type, Enzyme assay data) PMID:24322298
- mei2 (RNA-binding protein Mei2): mei2-33 (amino_acid_mutation, Not assayed or wild type, gel electrophoresis) PMID:7520368
- nab2: nab2-C254A (amino_acid_mutation, Not assayed or wild type, Electrophoretic mobility shift assay data) PMID:24081329

Phenotype: decreased poly(A) RNA binding
A molecular function phenotype in which an interaction between a protein and a polyadenylated RNA (poly(A)RNA) is decreased. One of the relevant gene products may be encoded by the mutated gene, or both the RNA and protein may be encoded by genes other than the mutated one.
Identifier: FYPO:0002927
Synonyms: decreased polyA RNA binding; decreased polyadenylated RNA binding; decreased protein-poly(A) RNA interaction; reduced poly(A) RNA binding
Parent terms: is a decreased protein-RNA interaction
